positive regulation of epithelial to mesenchymal transition involved in endocardial cushion formation
Sus scrofa, Gene Ontology annotations

Any process that activates or increases the frequency, rate or extent of epithelial to mesenchymal transition involved in endocardial cushion formation.

Identifier: GO:1905007
Synonyms: up regulation of epithelial to mesenchymal transition involved in endocardial cushion formation; up-regulation of epithelial to mesenchymal transition involved in endocardial cushion formation; upregulation of epithelial to mesenchymal transition involved in endocardial cushion formation
Parent terms: is a positive regulation of cardiac epithelial to mesenchymal transition; is a regulation of epithelial to mesenchymal transition involved in endocardial cushion formation
Regulates: positively regulates epithelial to mesenchymal transition involved in endocardial cushion formation
Aspect: biological process
Evidence codes: IEA electronic annotation

Genes annotated directly (2):
- ENG (endoglin): involved in, IEA
- TGFBR1 (transforming growth factor beta receptor 1): involved in, IEA
